Disease: Fuchs' endothelial dystrophy
Species: Caenorhabditis elegans
Database: Alliance of Genome Resources disease annotations
Description: A corneal dystrophy characterized by accumulation of focal outgrowths (guttae) and thickening of Descemet's membrane, leading to corneal edema and loss of vision.
Identifier: DOID:11555
Synonyms: FCED; Fuch's endothelial dystrophy; Fuch endothelial dystrophy; Fuchs atrophy; Fuchs corneal dystrophy; Fuchs dystrophy
Parent terms: is a corneal endothelial dystrophy
Evidence codes: IEA electronic annotation

Associated genes (7):
- abts-2 (Bicarbonate transporter-like transmembrane domain-containing protein): implicated via orthology, IEA based on SLC4A11 (Hsa)
- ccpp-1 (Cytosolic carboxypeptidase 1): implicated via orthology, IEA based on AGBL1 (Hsa)
- cki-2 (Cyclin-dependent kinase inhibitor domain-containing protein): marker via orthology, IEA based on CDKN1A (Hsa)
- zag-1 (Zinc finger E-box-binding homeobox protein zag-1): implicated via orthology, IEA based on ZEB1 (Hsa)
- hlh-2 (Helix-loop-helix protein hlh-2): implicated via orthology, IEA based on TCF4 (Hsa)
- abts-3 (Bicarbonate transporter-like transmembrane domain-containing protein): implicated via orthology, IEA based on SLC4A11 (Hsa)
- F27C1.11 (Doublecortin domain-containing protein): implicated via orthology, IEA based on LOXHD1 (Hsa)
